Set: QL.pa(WBbt:0007277)
Species: Caenorhabditis elegans
Database: WormEnrichr library Anatomic Associations WormBase 2018
Set type: genes associated with an anatomical structure

Genes (9):
pig-1, cor-1, unc-40, egl-46, ani-1, mig-2, mab-5, cam-1, toe-2
